ZNF786 (zinc finger protein 786)
Homo sapiens, ChEA3 tissue library, muscle

Content: genes co-expressed with the factor in samples of this tissue

Co-expressed genes (300):
HMGN2P46, SMIM31, POTEH, IQANK1, BCORP1, RP11-177B4.1, ASRGL1, PZP2P, SNTN, ASZ1, HOATZ, PFN1P6, IAPP, BMS1P21, MOCS3, PRR27, ARL11, DMBT1L1, LGSN, BMS1P22, CNGB1, CATSPERB, GLRA3, SLC36A3, ZNF99,
RP11-483G21.3, RP11-566K19.12, GTF2IP7, G6PC1, BNIPL, RP11-77H9.1, IRGM, BEND2, SEC14L4, AQP6, HSP90AB7P, TTC6, RNF222, RPS9P1, RP11-526A4.1, HRH4, PLEKHS1, CARD14, TMPRSS12, ACTG1P9, DFFB, HERC2P4, HMGB1P10, HSPD1P6, BRI3BP,
TBC1D27P, CFAP92, TTC16, RP11-290L7.5, ASMT, HTR3B, ILDR1, SCIMP, SIGLEC14, CCDC197, RP11-755J8.1, BMS1P12, ZNF321P, NCOR1P1, SLC12A1, CTC-539A10.7, CTD-3105H18.18, DNAAF6, VSX1, ANKRD62, TMPRSS11B, ZNF785, ZFP42, CLNK, MBL1P,
CR848007.2, EPS15P1, CIMIP5, AC019109.1, BMS1P3, POU5F1B, CDC20B, RP11-472I20.5, WASHC2FP, CYP2B7P, AC093642.5, RP11-52B19.10, SLC44A3-AS1, ZNF718, LRRD1, ZC3H10, RP11-466F5.6, SIGLEC10, RP11-467J12.4, FER1L5, TCAM1P, RSU1P2, SPMIP5, FRRS1L, DOCK8-AS1,
CTRC, RP11-820K3.3, SWSAP1, LINC03042, KCNG4, ADGRF5P1, SIGLEC11, ZNF286B, SLC28A2, RP11-249L12.1, TDRD12, ERICH3, ABHD11, L3MBTL2, PDCD6IPP2, AC005176.2, C16orf95, PRR19, RP11-15B24.5, ZNF728, PRLHR, ZNF549, RGPD4, PDP2, DIS3L2,
CFAP20DC, TRPV6, ZNF676, BMS1P17, RPL23AP87, ANKRD20A17P, RP11-402K9.1, BNIP3P28, DHX9P1, ZNF727, ANKRD18DP, MAP3K15, EIF4BP2, RP5-1063M23.3, KLRK1, MKRN3, CFAP47, SEC14L6, VMA12, CCDC13, HNRNPA1P62, PIGL, TINCR, PPP1R2B, ARGFXP2,
GXYLT1P4, CLVS1, PHKG1P1, RIPPLY3, RP11-597A11.4, FAM91A3P, ZNF19, ATP6V1G2-DDX39B, EEF1DP5, RP11-507M3.1, TPTE, RP11-192H23.4, ZNF620, RP11-17M15.2, CD300LD, ANKRD20A5P, RP11-586D19.1, BX004987.1, SCLY, SERPINB10, KCNJ14, MALRD1, TTYH1, POLR1HASP, TPTEP1,
ZC3H12B, ST8SIA6, ALPP, CFAP107, ZNF778, RPL23AP52, ZNF813, NUCLEOLINP1, MAGEB3, SDR42E1, ARHGEF38, EIF4BP6, FEM1AP4, RP3-454G6.2, NBPF17P, MEIOC, RP4-738P11.3, HNRNPA1P47, NPM1P18, AMER3, UQCRHL, BMS1P7, RP11-613H2.2, CTB-47B8.5, GYG2P1,
BMS1P2, HNRNPKP2, RP11-15G8.1, CCDC157, RP11-252I13.1, HNRNPA3P7, HSPD1P5, RPL7AP26, NOX5, OR10T2, CHRNA5, TCEANC, RP11-10F11.2, BP-2189O9.2, SERBP1P3, RP11-353N4.5, ZNF765, ESPNP, BMS1P4, SLC22A20P, ZNF519P3, BBS5, EEF1DP1, RPL7AP65, RP11-123K3.4,
FTH1P21, AC068279.3, FAM153B, HSPD1P8, YWHAEP1, CFAP74, IPO7P2, TCTN2, HNRNPA1P25, ST13P19, MORF4, POLN, RP11-429P3.2, TCP1P1, RP11-413E6.11, NPM1P17, DGCR5, RPSAP43, RP11-90H3.1, RP11-244E17.1, DDX6P2, RP11-340I6.5, ZNF725P, NPM1P19, RP11-603K19.1,
RP11-54I5.1, OR7E94P, PGK2, PUDPP2, HNRNPA1P20, ACOXL, MORF4L1P1, GYG1P3, AC010150.1, FBP2P1, RHEX, EIF3LP1, FABP3P2, PPP1R12BP2, RPL5P14, LDHBP1, CH17-262O2.2, PPP1R12BP1, EIF4BP1, GAPDHP58, RPSAP1, TPI1P4, RP11-213G2.5, ZNF969P, AC133644.3,
AC011242.5, GAPDHP21, HSPB1P2, GYG1P1, GAPDHP20, HNRNPA1P68, MYL12AP1, AC002429.5, LDHAP1, CHCHD2P6, GLIPR1L2, RP11-278L15.6, ST13P20, RP11-40G16.1, TPT1P13, UBA52P7, MRPS17P1, RP11-534L20.4, AP004289.1, GAPDHP66, FUT9, PRAM1, TNPO1P3, AP003068.18, GAPDHP71
